# editing

Organism: Homo sapiens
Source: Harmonizome dataset GeneRIF Biological Term Annotations
Set type: biological term
Association: gene-biological term associations from literature-supported statements describing functions of genes
Measurement: association by literature curation

Genes (46):
ARHGAP26, APOBEC4, LARS1, APOBEC3C, TPH2, NEIL1, APOBEC3B, IGFBP7, APOBEC1, ADARB1, ADAR, IGK, EXO1, CACNA1D, RHOQ, NARF, APOB, TAP1, C1QL1, CELF2, HTR2C, GRIA2, MIR151A, TCN2, KCNA1,
TLR7, GLI1, SNORD115@, TLR8, MIR573, HNRNPK, UPF1, POLR2A, SLC1A2, APOBEC3G, BAG4, MIR30B, CD1E, APOBEC3F, WT1, AR, ILF3, CUL5, APOBEC3A, APOBEC3H, NF1
